Organism: Homo sapiens
Source: miEAA, GO Annotations indirect mature

microRNAs (231):
hsa-let-7a-5p, hsa-let-7b-5p, hsa-let-7c-5p, hsa-let-7d-5p, hsa-let-7e-5p, hsa-let-7f-5p, hsa-let-7g-5p, hsa-let-7i-5p, hsa-miR-1193, hsa-miR-1199-5p, hsa-miR-1207-5p, hsa-miR-122-5p, hsa-miR-1224-3p, hsa-miR-1225-3p, hsa-miR-1233-3p, hsa-miR-1233-5p, hsa-miR-1245b-3p, hsa-miR-1260a, hsa-miR-1260b, hsa-miR-1268a, hsa-miR-1268b, hsa-miR-1273h-5p, hsa-miR-128-3p, hsa-miR-1285-3p, hsa-miR-1290,
hsa-miR-1296-5p, hsa-miR-1306-3p, hsa-miR-143-5p, hsa-miR-148b-3p, hsa-miR-149-3p, hsa-miR-155-5p, hsa-miR-18a-5p, hsa-miR-18b-5p, hsa-miR-1908-5p, hsa-miR-1915-5p, hsa-miR-193a-5p, hsa-miR-193b-3p, hsa-miR-202-3p, hsa-miR-20a-5p, hsa-miR-216a-3p, hsa-miR-221-3p, hsa-miR-221-5p, hsa-miR-224-5p, hsa-miR-2355-5p, hsa-miR-2392, hsa-miR-24-3p, hsa-miR-27a-3p, hsa-miR-27b-3p, hsa-miR-2909, hsa-miR-296-3p,
hsa-miR-298, hsa-miR-30a-5p, hsa-miR-30b-3p, hsa-miR-30b-5p, hsa-miR-30c-5p, hsa-miR-30d-5p, hsa-miR-30e-5p, hsa-miR-3124-3p, hsa-miR-3135b, hsa-miR-3136-3p, hsa-miR-3136-5p, hsa-miR-3155a, hsa-miR-3155b, hsa-miR-3161, hsa-miR-3165, hsa-miR-3167, hsa-miR-3176, hsa-miR-3187-3p, hsa-miR-3187-5p, hsa-miR-3190-3p, hsa-miR-3202, hsa-miR-324-3p, hsa-miR-326, hsa-miR-328-3p, hsa-miR-330-3p,
hsa-miR-330-5p, hsa-miR-331-3p, hsa-miR-342-3p, hsa-miR-34a-5p, hsa-miR-3605-5p, hsa-miR-3610, hsa-miR-3652, hsa-miR-3658, hsa-miR-3663-5p, hsa-miR-3665, hsa-miR-3681-3p, hsa-miR-3689a-3p, hsa-miR-3689b-3p, hsa-miR-3689c, hsa-miR-378g, hsa-miR-3921, hsa-miR-3922-3p, hsa-miR-3926, hsa-miR-3938, hsa-miR-4273, hsa-miR-4303, hsa-miR-431-5p, hsa-miR-4316, hsa-miR-4430, hsa-miR-4433a-5p,
hsa-miR-4435, hsa-miR-4437, hsa-miR-4439, hsa-miR-4453, hsa-miR-4458, hsa-miR-4486, hsa-miR-449b-3p, hsa-miR-4500, hsa-miR-4512, hsa-miR-4513, hsa-miR-4523, hsa-miR-4533, hsa-miR-4538, hsa-miR-4640-5p, hsa-miR-4645-5p, hsa-miR-4649-3p, hsa-miR-4653-5p, hsa-miR-4663, hsa-miR-4673, hsa-miR-4677-3p, hsa-miR-4679, hsa-miR-4701-5p, hsa-miR-4710, hsa-miR-4721, hsa-miR-4726-5p,
hsa-miR-4728-5p, hsa-miR-4735-3p, hsa-miR-4736, hsa-miR-4738-3p, hsa-miR-4743-3p, hsa-miR-4755-3p, hsa-miR-4757-5p, hsa-miR-4763-3p, hsa-miR-4778-5p, hsa-miR-4779, hsa-miR-484, hsa-miR-5008-5p, hsa-miR-501-3p, hsa-miR-502-3p, hsa-miR-502-5p, hsa-miR-503-5p, hsa-miR-504-3p, hsa-miR-5088-5p, hsa-miR-513a-5p, hsa-miR-514a-5p, hsa-miR-515-5p, hsa-miR-5186, hsa-miR-5189-5p, hsa-miR-5197-3p, hsa-miR-5197-5p,
hsa-miR-519d-5p, hsa-miR-519e-5p, hsa-miR-548ac, hsa-miR-548ag, hsa-miR-548ai, hsa-miR-548at-3p, hsa-miR-548ay-3p, hsa-miR-548ba, hsa-miR-548bb-3p, hsa-miR-548d-3p, hsa-miR-548h-3p, hsa-miR-548m, hsa-miR-548s, hsa-miR-548z, hsa-miR-5586-5p, hsa-miR-5680, hsa-miR-5693, hsa-miR-5695, hsa-miR-5698, hsa-miR-570-5p, hsa-miR-580-3p, hsa-miR-580-5p, hsa-miR-588, hsa-miR-599, hsa-miR-6089,
hsa-miR-612, hsa-miR-6125, hsa-miR-6131, hsa-miR-615-3p, hsa-miR-615-5p, hsa-miR-628-5p, hsa-miR-6499-3p, hsa-miR-6508-3p, hsa-miR-663a, hsa-miR-665, hsa-miR-668-3p, hsa-miR-670-3p, hsa-miR-6721-5p, hsa-miR-6731-3p, hsa-miR-6744-3p, hsa-miR-6751-3p, hsa-miR-6762-5p, hsa-miR-6778-5p, hsa-miR-6779-5p, hsa-miR-6780a-5p, hsa-miR-6785-5p, hsa-miR-6787-5p, hsa-miR-6799-5p, hsa-miR-6841-3p, hsa-miR-6843-3p,
hsa-miR-6845-5p, hsa-miR-6848-3p, hsa-miR-6855-3p, hsa-miR-6857-3p, hsa-miR-6860, hsa-miR-6878-3p, hsa-miR-6883-5p, hsa-miR-6887-3p, hsa-miR-6888-3p, hsa-miR-6890-5p, hsa-miR-6894-5p, hsa-miR-6895-5p, hsa-miR-7106-5p, hsa-miR-7150, hsa-miR-7155-3p, hsa-miR-7160-3p, hsa-miR-7160-5p, hsa-miR-7162-3p, hsa-miR-760, hsa-miR-764, hsa-miR-7704, hsa-miR-7855-5p, hsa-miR-8056, hsa-miR-8070, hsa-miR-8073,
hsa-miR-8077, hsa-miR-876-5p, hsa-miR-888-3p, hsa-miR-93-3p, hsa-miR-98-5p, hsa-miR-99a-5p

microRNA set: mitochondrial outer membrane translocase complex (GO:0005742)
